# inorganic triphosphate phosphatase activity (GO:0050355)

Organism: Homo sapiens
Source: miEAA, GO Annotations indirect mature

microRNAs (2):
hsa-miR-25-3p, hsa-miR-20a-5p
